# AKAP1 (A-kinase anchoring protein 1)

Organism: Homo sapiens
Source: ENCORI (starBase) RBP targets from CLIP-seq

Bound RNAs (1699):
A2M, AAMDC, AAMP, ABAT, ABHD12, ABHD2, ABHD4, ABL1, ABO, AC002310.4, AC004223.3, AC004687.2, AC005258.1, AC005670.2, AC005726.1, AC005943.1, AC006064.6, AC006486.1, AC007040.2, AC007192.1, AC008764.1, AC010422.5, AC010422.8, AC012184.2, AC016027.6,
AC017083.3, AC018362.3, AC019117.1, AC034102.2, AC046185.1, AC068580.4, AC068946.2, AC069288.1, AC073610.1, AC079447.1, AC092073.1, AC093155.3, AC093512.2, AC093525.1, AC093525.2, AC099811.2, AC099850.2, AC104389.5, AC104452.1, AC107871.1, AC117378.1, AC118553.2, AC132217.2, AC135050.2, AC135178.3,
AC138811.2, AC139530.2, AC140504.1, ACADS, ACAP2, ACIN1, ACOX1, ACSL3, ACSL4, ACSS2, ACTB, ACTG1, ACTN4, ACTR1A, ACTR1B, ACVR1B, ADAP1, ADARB1, ADCY6, ADCY9, ADD1, ADGRD1, ADH5, ADIPOR2, ADISSP,
ADORA2A, AEN, AFMID, AFP, AGAP1, AGFG2, AGMAT, AGO1, AGPAT3, AGRN, AGT, AHCY, AHNAK, AHR, AHSG, AIF1L, AJUBA, AK4, AKAP1, AKIRIN1, AKIRIN2, AKR1C1, AKT2, AL021546.1, AL022318.4,
AL049629.2, AL049779.1, AL049839.2, AL121594.1, AL121753.1, AL121758.1, AL121845.2, AL121845.3, AL132780.3, AL135905.2, AL136295.1, AL136295.3, AL136531.2, AL138752.2, AL139011.2, AL139353.1, AL157935.2, AL158151.3, AL159163.1, AL160269.1, AL163636.1, AL355987.3, AL358113.1, AL358472.7, AL391628.1,
AL445685.3, AL591806.2, ALAD, ALB, ALCAM, ALDH18A1, ALDH4A1, ALDOA, ALG1, ALKBH5, AMBP, AMD1, AMFR, AMPD2, ANAPC16, ANAPC5, ANGEL1, ANGPTL8, ANK1, ANKRD11, ANKRD30BL, ANKS1A, ANP32B, ANXA2, AOC3,
AP000350.4, AP000356.5, AP000721.1, AP001931.2, AP1B1, AP1M1, AP3M1, AP3S2, AP5S1, AP5Z1, APH1A, APLP2, APMAP, APOA1, APOA2, APOA5, APOB, APOBEC3C, APOC1, APOC2, APOC3, APOC4-APOC2, APOE, APOH, APOL1,
APOL6, APOOL, APP, ARAP1, ARCN1, ARF1, ARF3, ARF4, ARF5, ARFGAP1, ARFGAP2, ARFRP1, ARHGAP1, ARHGDIA, ARHGEF10, ARID3A, ARL4D, ARL6IP1, ARLN, ARMC6, ARPC4, ARPC4-TTLL3, ARPIN-AP3S2, ARPP19, ARSA,
ARSB, ARSD, ARVCF, ASGR1, ASPSCR1, ATAD3A, ATAD3B, ATF4, ATG13, ATG4B, ATG9A, ATN1, ATP11A, ATP13A3, ATP1A1, ATP1B1, ATP5MC2, ATP5MC3, ATP6V0A1, ATP6V0B, ATP6V0C, ATP6V0E2, ATRAID, ATRN, ATXN2L,
ATXN7L3, AXIN1, B3GNT3, B4GALT1, B4GAT1, BAHD1, BAK1, BAZ1B, BBC3, BCAM, BCAP31, BCAR1, BCAT1, BCL2L1, BCL2L2, BCL2L2-PABPN1, BET1L, BHLHE40, BIN3, BIRC5, BLCAP, BLOC1S5-TXNDC5, BOK, BPIFB2, BPNT2,
BRD3, BRD4, BRI3BP, BSG, BST2, BTBD2, BTD, C11orf58, C12orf57, C1orf115, C1orf198, C1orf226, C22orf39, C2orf72, C3, C6orf62, C6orf89, C8orf82, CACFD1, CACNA2D4, CADM1, CADM4, CALM3, CALR, CALU,
CANX, CAPN15, CAPNS1, CAPZA1, CARD10, CARHSP1, CARM1, CASC3, CASP10, CASP2, CASP8, CAVIN1, CBX2, CBX5, CBX6, CCDC134, CCDC137, CCDC183, CCDC47, CCDC69, CCDC85C, CCDC86, CCL20, CCN2, CCND1,
CCNF, CD151, CD164, CD276, CD320, CD46, CD59, CD7, CD99, CDC34, CDC37, CDC42, CDC42EP4, CDC50A, CDC7, CDCA5, CDH1, CDIP1, CDIPT, CDK9, CDR2, CDS2, CDV3, CEACAM1, CEBPA,
CEBPB, CEBPZOS, CELF1, CEMIP, CENPA, CENPB, CEP104, CEP72, CERS2, CES2, CFL1, CHCHD2, CHD2, CHD4, CHDH, CHID1, CHKA, CHMP1A, CHPF, CHST13, CHST15, CHST3, CIRBP, CKAP4, CLCN6,
CLCN7, CLDN19, CLDN4, CLN6, CLPTM1, CLPX, CLSTN1, CLSTN3, CLTC, CLU, CLUH, CMIP, CMTR1, CNBP, CNIH1, CNN2, CNNM3, CNP, CNPPD1, CNPY3, COG8, COL18A1, COLGALT1, COPZ1, COQ8A,
CORO1C, COX6A1, COX6B1, COX8A, COXFA4, CP, CPD, CPE, CPLX2, CPN2, CPNE7, CPT1A, CRCP, CREB3L3, CREG1, CRIM1, CRKL, CRLF1, CS, CSNK1D, CSNK1E, CSNK1G2, CSNK2A1, CST3, CTDSP1,
CTDSP2, CTNND1, CTSA, CTSB, CTSD, CTSH, CX3CL1, CXCL16, CYB561A3, CYB5B, CYB5R3, CYBA, CYC1, CYP2W1, CYP4F3, CYTH1, D2HGDH, DAB2IP, DAG1, DAGLB, DAP, DAPK1, DAPK3, DAZAP1, DBI,
DBNL, DCAF11, DCAF16, DCAF7, DCTN5, DDIT4, DDOST, DDX19A, DDX3X, DDX42, DDX5, DDX6, DENR, DEPP1, DESI1, DFFA, DGAT1, DGCR2, DGCR8, DGKQ, DHCR24, DHCR7, DHFR, DHRS2, DIAPH1,
DIP2C, DKK1, DLGAP4, DLK1, DLST, DMAC2, DMTN, DNAJB2, DNAJC11, DNAJC22, DNAJC24, DNAJC3, DNAJC5, DNM2, DOHH, DOK4, DOLPP1, DOT1L, DPP9, DPY19L4, DPYSL2, DRG2, DSP, DTD2, DUSP3,
DUSP6, DUSP9, DYNLL2, E2F4, ECE1, EEF1A1, EEF1B2, EEF2, EFHC1, EFHD2, EFNA1, EFNA2, EHBP1, EHD1, EHMT1, EIF1, EIF1AD, EIF2S3, EIF3B, EIF4A1, EIF4A2, EIF4B, EIF4G1, EIF4G2, EIF4H,
EIF5A, EIF5AL1, EIF6, ELF3, EMC1, EML4, EMP2, ENC1, ENO1, ENO2, ENTPD6, EPB41, EPDR1, EPHA2, EPHB4, EPS8L2, ERBB2, ERBB3, ERF, ERGIC1, ERLEC1, ERLIN1, ERLIN2, ERMP1, ERP29,
ERRFI1, ESPN, ESYT1, ETFB, ETS2, EXOC3L4, EXOC7, EXOSC2, EXOSC6, F11R, F7, FABP1, FADD, FADS1, FADS2, FAF2, FAM114A1, FAM117B, FAM120B, FAM168A, FAM168B, FAM178B, FAM234A, FAM32A, FANCD2,
FARP1, FASN, FAU, FAXDC2, FBXO2, FBXO31, FCF1, FCGRT, FDFT1, FEM1A, FGA, FGFR3, FGFR4, FGFRL1, FGG, FGL1, FITM2, FKBP10, FKBP1A, FKBP9, FKRP, FLNB, FLOT2, FMO5, FN1,
FN3KRP, FNDC3B, FOSL2, FOXK1, FOXK2, FOXO1, FOXRED2, FSCN1, FSCN3, FST, FTCD, FTH1, FTL, FUT6, FZD5, G3BP2, G6PC1, GAA, GABRE, GADD45B, GALM, GALNT2, GANAB, GAPDH, GATA2,
GATA4, GATAD2A, GATC, GATD1, GCHFR, GCNT1, GDE1, GDF15, GDI2, GDPD5, GGA2, GGCX, GJB1, GLB1, GLG1, GLUD1, GLUL, GLYCTK, GM2A, GMPR, GNA11, GNA12, GNB1L, GNB4, GNL3L,
GNPNAT1, GNS, GORASP1, GOSR2, GPAM, GPC3, GPI, GPR107, GPR157, GPRC5C, GPS1, GPT2, GPX3, GPX4, GRB2, GRB7, GREB1, GRINA, GRWD1, GSE1, GSR, GTF2F1, GTF2H3, GTF3C1, GTPBP1,
GUCD1, H1-0, H1-10, H1-2, H2AX, H2AZ2, H3-3B, H6PD, HAAO, HACD3, HACL2, HAPSTR1, HAUS2, HBA1, HBA2, HBE1, HBG2, HCFC1, HDAC11, HDGF, HDGFL2, HEPACAM, HERPUD1, HES6, HFE,
HGH1, HIC2, HIRA, HK2, HLF, HM13, HMGA1, HMGB2, HMGCR, HNF4A, HNRNPA0, HNRNPA1, HNRNPA2B1, HNRNPD, HOOK2, HP1BP3, HPCAL1, HPN, HS1BP3, HS2ST1, HSP90AB1, HSP90B1, HSPA5, HSPD1, HSPG2,
HYOU1, IBA57, ICAM1, ICMT, ID1, ID2, IER2, IFNAR1, IGDCC3, IGF1R, IGF2, IGF2BP1, IGF2BP3, IGF2R, IGFBP1, IGFBP3, IGFBP4, IGSF1, IL13RA1, IL17RE, IL1RN, IL32, ILF3, ILRUN, INAFM1,
ING5, INHBE, INIP, INPP5B, INS-IGF2, INSIG1, INSIG2, IRAK1, IRAK2, IRF2BP2, IRGQ, ISM2, IST1, ITGB5, ITIH2, ITM2B, ITM2C, IVD, JAK3, JPT2, JUN, JUND, JUP, KANK1, KANSL3,
KAT8, KBTBD11-OT1, KCTD20, KCTD5, KDELR1, KDELR2, KDM4B, KHK, KHSRP, KIAA0319L, KIAA0825, KIAA2013, KIF13B, KIF1C, KLC1, KLF10, KLF16, KLHL21, KLHL27, KMT2D, KPNA4, L34079.1, LAMA5, LAMP1, LAPTM4A,
LAPTM4B, LAPTM5, LARP1, LARS2, LASP1, LBH, LDB1, LDLR, LEMD2, LEPR, LEPROT, LETM1, LGALS3BP, LGR5, LIME1, LLGL1, LMAN1, LMAN2L, LMNB2, LPCAT1, LPCAT3, LPIN2, LRCH3, LRP1, LRP5,
LRPAP1, LRRC3, LRRC47, LRRC57, LRRC8A, LRRC8E, LSM14B, LSS, LY6E, LYPLA2, LYRM7, LYZ, LZIC, MAD1L1, MAD2L1, MAD2L2, MAEA, MAFG, MAGI1, MAGT1, MAN1A1, MAN1B1, MAP2K3, MAP2K7, MAP4,
MAP4K4, MAPK14, MAPKAPK2, MARCKSL1, MARK2, MAT1A, MAT2A, MATN3, MAU2, MAVS, MAZ, MBD3, MCF2L, MCFD2, MCL1, MCM4, MCRIP1, MCUR1, MDK, MDM2, MED15, MED18, MED22, MELTF, METTL2A,
METTL2B, MFSD12, MGAT1, MGAT5, MGRN1, MIDN, MIF, MINDY1, MLEC, MLLT1, MLST8, MLXIPL, MMACHC, MMD, MMP15, MMP24OS, MNT, MOB2, MPDU1, MPHOSPH8, MPST, MPV17L, MPZL1, MRFAP1, MRPL12,
MRPL28, MRPL30, MRPL49, MRPS16, MRTO4, MSMO1, MSRB1, MT-ATP6, MT-ATP8, MT-CO1, MT-CO2, MT-CO3, MT-ND1, MT-ND2, MT-ND4, MT-ND6, MT2A, MTG1, MTHFR, MTR, MTRES1, MTRNR2L1, MTRNR2L10, MTRNR2L12, MTRNR2L6,
MTRNR2L8, MTSS2, MUL1, MVB12B, MVD, MVK, MXD4, MXRA7, MXRA8, MYADM, MYDGF, MYH9, MYORG, MYRF, MZT2B, NAA38, NACA, NACC1, NAGPA, NAP1L4, NAPA, NAT10, NAT14, NAT9, NAXD,
NCLN, NCMAP, NCOA4, NCOR2, NCSTN, NDOR1, NDRG1, NDRG2, NDST1, NDUFC2, NDUFC2-KCTD14, NDUFS1, NDUFS7, NDUFV3, NECAB3, NECTIN2, NEDD4L, NEDD8, NEDD8-MDP1, NEK6, NEU4, NF2, NFE2L1, NIBAN2, NICN1,
NID1, NINJ1, NIPSNAP1, NKD1, NKIRAS2, NMNAT1, NMT1, NOB1, NOC2L, NOC4L, NOL9, NONO, NOP14, NOP56, NOTUM, NPLOC4, NPTN, NPTXR, NR0B2, NR5A1, NSMF, NUCB1, NUCKS1, NUDCD3, NUDT16L1,
NUDT19, NUDT3, NUP43, NUTF2, NXN, OAZ1, OGFOD3, OGFR, OOEP, ORMDL3, OS9, OSBP, OSMR, OTUD5, P2RX5-TAX1BP3, P3H4, P4HA1, P4HA2, P4HB, PABPC1, PABPN1, PACSIN2, PACSIN3, PAICS, PAK4,
PAQR7, PAQR8, PATJ, PBXIP1, PCBD2, PCBP1, PCSK9, PCYOX1, PCYT2, PDAP1, PDE3A, PDF, PDIA3, PDIA4, PDIA6, PDK2, PDP2, PDPK1, PDPR, PDRG1, PDXK, PDXP, PEBP1, PEDS1, PEDS1-UBE2V1,
PEG10, PEG3, PERP, PEX14, PEX19, PEX26, PEX5, PFDN1, PFKFB4, PFN1, PGAM5, PGAP3, PGAP6, PGPEP1, PHAF1, PHB1, PHB2, PHC2, PHETA1, PHF5A, PHPT1, PHRF1, PI4K2A, PIAS4, PID1,
PIGS, PIGT, PIK3IP1, PIK3R2, PIM1, PIM2, PIN1, PIP4P1, PISD, PKM, PLA2G15, PLBD2, PLEC, PLEKHB2, PLEKHJ1, PLIN2, PLOD1, PLOD2, PLXNA1, PLXNB1, PLXNB2, PLXND1, PMF1, PMF1-BGLAP, PNKD,
PNPLA3, PNPO, PODXL2, POFUT1, POFUT2, POFUT4, POLDIP2, POLDIP3, POLR1A, POLR2C, POLR2D, POLR2E, POR, PPIB, PPIF, PPIL1, PPIL2, PPM1F, PPM1G, PPM1H, PPP2R2D, PPP2R5C, PPP2R5D, PPP3R1, PRDX2,
PRDX3, PREB, PRKAB2, PRKACA, PRKAR1A, PRKAR2A, PRKCSH, PRKCZ, PRKRIP1, PRNP, PROC, PRORP, PROSER3, PRPS1, PRR11, PRSS8, PRXL2A, PRXL2B, PSAP, PSAT1, PSEN1, PSKH1, PSMA7, PSMB2, PSPH,
PTBP1, PTDSS2, PTGDR2, PTK7, PTMA, PTMS, PTP4A1, PTPA, PTPN18, PTPRF, PTPRN2, PTPRS, PTPRU, PTTG1IP, PUM2, PXDC1, PYCR1, PYGB, PYGO2, QPCTL, QPRT, QSOX1, QSOX2, R3HDM4, RAB11B,
RAB11FIP3, RAB1A, RAB1B, RAB2B, RAB35, RAB42, RAB5C, RAB7A, RACK1, RAD21, RAI1, RALY, RANBP1, RANBP3, RANGAP1, RAPGEF1, RASSF1, RBBP9, RBCK1, RBM38, RBM39, RBMS1, RBP4, RCC1, RCC1L,
RCC2, RCN2, RDH11, REEP2, REEP6, RELN, RER1, RETREG2, RETREG3, RFC1, RFFL, RFNG, RFWD3, RHBDD2, RHOB, RILPL1, RIPK4, RNASE4, RNASEK, RNASEK-C17orf49, RNASET2, RNF114, RNF121, RNF126, RNF185,
RNF187, RNF41, RNF44, RNFT2, RPE, RPH3AL, RPL10, RPL13, RPL18, RPL19, RPL23, RPL23A, RPL26, RPL27, RPL27A, RPL28, RPL29, RPL3, RPL30, RPL31, RPL32, RPL36, RPL37, RPL37A, RPL38,
RPL39, RPL5, RPL7L1, RPLP0, RPLP1, RPLP2, RPN2, RPS10-NUDT3, RPS11, RPS12, RPS13, RPS15A, RPS16, RPS19, RPS2, RPS21, RPS24, RPS25, RPS27A, RPS29, RPS3, RPS5, RPS6, RPS6KA3, RPS8,
RPTOR, RRBP1, RRM2, RRN3, RRP36, RRP7A, RSL1D1, RTKN, RTL10, RTN3, RTN4, RUSF1, RXRA, RYR2, S100P, SACK1A, SAE1, SAR1A, SCAMP2, SCAMP4, SCAMP5, SCARA3, SCARB1, SCARB2, SCD,
SCNN1A, SCRN1, SDC1, SDC2, SDC3, SDC4, SDE2, SDF4, SDHC, SEC14L1, SEC61A1, SEL1L, SELENOI, SELENOP, SEMA3B, SEMA3G, SEMA4C, SEMA4G, SEMA6B, SEMA7A, SENP3-EIF4A1, SEPTIN9, SERBP1, SERF2, SERINC2,
SERINC5, SERP1, SERPINA1, SERPINA3, SERPINA4, SERPINA5, SERPINA7, SERPIND1, SERPINE1, SERPINF1, SERPINF2, SERPINH1, SET, SETD5, SF1, SF3B3, SF3B5, SFT2D2, SFT2D3, SFXN1, SGPL1, SGSH, SGTA, SH3BP4, SH3GL1,
SHF, SHISA5, SIDT2, SIGMAR1, SIRPA, SIRT7, SLC12A4, SLC12A7, SLC13A3, SLC13A5, SLC16A1, SLC16A3, SLC17A9, SLC19A1, SLC1A2, SLC1A5, SLC23A2, SLC25A1, SLC25A10, SLC25A11, SLC25A15, SLC25A22, SLC25A37, SLC25A39, SLC25A42,
SLC26A1, SLC26A6, SLC27A1, SLC27A4, SLC29A1, SLC29A4, SLC2A1, SLC2A10, SLC2A3, SLC2A4RG, SLC2A8, SLC31A1, SLC35A2, SLC35A3, SLC35B2, SLC35D1, SLC35D2, SLC35E1, SLC35E2B, SLC35E3, SLC35F6, SLC35H1, SLC37A3, SLC37A4, SLC38A12,
SLC38A2, SLC38A3, SLC39A1, SLC39A13, SLC39A14, SLC43A1, SLC43A2, SLC46A1, SLC47A1, SLC5A6, SLC66A2, SLC67A2, SLC6A11, SLC6A8, SLC6A9, SLC7A1, SLC7A2, SLC7A5, SLCO2B1, SLCO4A1, SLCO5A1, SMARCD1, SMG5, SMG6, SMG7,
SMIM3, SMPD4, SMYD5, SND1, SNORC, SNRPB, SNRPD3, SNX3, SOD2, SORBS3, SORD, SORT1, SOX12, SOX9, SP1, SP5, SPAG9, SPATA2L, SPC24, SPCS3, SPECC1L, SPECC1L-ADORA2A, SPN, SPOCK2, SPON2,
SPPL2B, SPPL3, SPTBN1, SRC, SREBF2, SRP9, SRPRB, SRRM2, SRXN1, SSR1, SSR2, SSR3, ST3GAL2, ST6GAL1, ST6GALNAC6, STARD3, STARD7, STAT2, STAT3, STAT5A, STC2, STEAP3, STEEP1, STIP1, STK35,
STMN3, STOM, STX16, STX16-NPEPL1, SUB1, SULT2A1, SUMF2, SUMO3, SUN1, SUN2, SUPT4H1, SURF4, SURF6, SUSD6, SYNCRIP, SYNGR2, SYNJ2, SYPL1, SYS1, SYS1-DBNDD2, SYVN1, SZRD1, TAB1, TAF13, TAF8,
TAL1, TANGO2, TAX1BP3, TBC1D13, TBC1D24, TBC1D2B, TBL2, TCFL5, TCIM, TEAD3, TEX261, TF, TFRC, TGFBR2, TGFBR3, TGIF2, TGIF2-RAB5IF, TGM2, TGOLN2, THEM6, THRAP3, TIMCC, TIMM29, TIMM50, TIMP2,
TIMP3, TINAGL1, TIPE1, TJP2, TK1, TLE3, TM4SF1, TM9SF1, TM9SF2, TM9SF4, TMBIM1, TMBIM6, TMC6, TMED1, TMED10, TMED2, TMED4, TMED5, TMED7, TMED7-TICAM2, TMED9, TMEM101, TMEM106A, TMEM107, TMEM109,
TMEM121, TMEM123, TMEM127, TMEM129, TMEM132A, TMEM140, TMEM141, TMEM14C, TMEM164, TMEM181, TMEM184B, TMEM192, TMEM198, TMEM201, TMEM214, TMEM222, TMEM230, TMEM242, TMEM245, TMEM259, TMEM263, TMEM37, TMEM45B, TMEM51, TMEM63A,
TMEM63B, TMEM9, TMEM97, TMEM98, TMPO, TMSB10, TMT1A, TMTC3, TMUB1, TMUB2, TNFRSF10B, TNFRSF12A, TNFRSF19, TNFRSF1A, TNFRSF1B, TNKS, TNPO2, TNRC18, TNS1, TNS3, TOLLIP, TOM1, TOMM20, TOMM34, TOMM40,
TOP3A, TOR1AIP2, TOR1B, TOR3A, TOR4A, TP53INP2, TPD52L2, TPI1, TPM4, TPRG1L, TPT1, TRABD, TRAF7, TRAM2, TRIB1, TRIB3, TRIM25, TRIM56, TRIM65, TRMT61A, TRPC4AP, TRUB2, TSNARE1, TSPAN14, TSPAN3,
TSPAN4, TSPAN9, TSR2, TTLL12, TTYH3, TXLNA, TXNDC12, TXNDC5, TXNIP, TYSND1, U2AF2, UBA2, UBA52, UBAC1, UBE2B, UBE2D3, UBE2G1, UBE2G2, UBE2H, UBE2I, UBE2M, UBFD1, UCKL1, UFD1, UGGT1,
UNG, UNKL, UPF1, UQCRQ, URM1, USP22, USP36, USP40, USP5, UTP6, VAPB, VASN, VAT1, VAV2, VCP, VDAC1, VEGFA, VHL, VKORC1, VMA21, VMP1, VOPP1, VPS25, VPS37D, VPS39,
VPS53, VWA1, WASF2, WDR4, WDR45B, WDR48, WDR5, WDR73, WDR74, WDR77, WDR82, WDR83OS, WFS1, WNK1, WSB1, WWP2, WWTR1, XBP1, XPO7, XPOT, YEATS2, YIPF2, YIPF4, YKT6, YPEL2,
YPEL5, YWHAG, YWHAZ, Z83844.2, ZC3H7B, ZDHHC18, ZDHHC20, ZDHHC7, ZDHHC9, ZFAND3, ZFAND5, ZFHX3, ZFPM1, ZIM2, ZMAT2, ZMIZ1, ZNF121, ZNF407, ZNF512B, ZNF552, ZNF556, ZNF595, ZNF747, ZNF787
